# T-cell immunodeficiency, congenital alopecia, and nail dystrophy

Organism: Rattus norvegicus
Source: Alliance of Genome Resources disease annotations
Evidence codes: IEA electronic annotation

A severe combined immunodeficiency characterized by congenital alopecia, severe T-cell immunodeficiency, and ridging, pitting or curving of all nails that has material basis in homozygous mutation in the FOXN1 gene on chromosome 17q11-q12.

Associated genes (1):
- Foxn1 (forkhead box N1): implicated via orthology, IEA based on FOXN1 (Hsa), Foxn1 (Mmu)

Identifier: DOID:0060769
Synonyms: alymphoid cystic thymic dysgenesis; congenital alopecia and nail dystrophy associated with severe functional T-cell immunodeficiency; Pignata Guarino syndrome; severe T-cell immunodeficiency-congenital alopecia-nail dystrophy syndrome; winged helix deficiency
Parent terms: is a autosomal recessive disease; is a physical disorder; is a nail disease; is a severe combined immunodeficiency; is a alopecia
